# RIAL(WBbt:0003960)

Organism: Caenorhabditis elegans
Source: WormEnrichr library Anatomic Associations WormBase 2018
Set type: genes associated with an anatomical structure

Genes (20):
- acc-2 (Acetylcholine-gated chloride channel subunit acc-2)
- dop-2 (Dopamine receptor 2)
- dpy-14 (Nematode cuticle collagen N-terminal domain-containing protein)
- eat-4 (Major facilitator superfamily (MFS) profile domain-containing protein;putative vesicular glutamate transporter eat-4)
- frpr-4 (G-protein coupled receptors family 1 profile domain-containing protein)
- gcy-2 (pseudo)
- glr-2 (Glutamate receptor 2)
- gpa-14 (Guanine nucleotide-binding protein alpha-14 subunit)
- ins-3 (putative insulin-like peptide beta-type 3)
- ins-4 (putative insulin-like peptide beta-type 1)
- madd-4 (Protein madd-4)
- magi-1 (Guanylate kinase;Membrane-associated guanylate kinase, WW and PDZ domain-containing protein 2;PDZ domain-containing protein)
- mig-10 (Abnormal cell migration protein 10)
- nlp-22 (Neuropeptide-Like Protein)
- ser-1 (G-protein coupled receptors family 1 profile domain-containing protein)
- ser-2 (G-protein coupled receptors family 1 profile domain-containing protein;Tyramine receptor Ser-2)
- tax-6 (Serine/threonine-protein phosphatase 2B catalytic subunit)
- ttx-7 (Inositol monophosphatase ttx-7)
- unc-46 (Lysosome-associated membrane glycoprotein 5)
- unc-5 (Netrin receptor unc-5)
